Relations of Homo sapiens TFE3 in curated interaction databases, through Pathway Commons

TFE3 interacts with ACLY (IntAct/BioGRID) [PMID 17353931]; AIM2 (IntAct/BioGRID) [PMID 25665578]; AKR1B1 (IntAct/BioGRID) [PMID 17353931]; BMI1 (IntAct) [PMID 34316702]; BTF3 (BioGRID) [PMID 33644029]; BTRC (BioGRID) [PMID 36608670]; CACYBP (IntAct) [PMID 17353931]; CLTC (IntAct/BioGRID) [PMID 17353931]; CUL2 (IntAct/BioGRID) [PMID 17353931]; DHX9 (IntAct) [PMID 17353931]; E2F3 (BioGRID/HPRD) [PMID 12748276]; ECHS1 (IntAct) [PMID 17353931]; EIF3A (IntAct/BioGRID) [PMID 17353931]; EIF3I (IntAct) [PMID 17353931]; EPRS1 (IntAct/BioGRID) [PMID 17353931]; EWSR1 (BioGRID) [PMID 24999758]; FBXW11 (BioGRID) [PMID 36608670]; FSCN1 (IntAct) [PMID 17353931]; GANAB (IntAct) [PMID 17353931]; GSTM3 (IntAct) [PMID 17353931]; H4C1 (BioGRID) [PMID 30804502]; H4C11 (BioGRID) [PMID 30804502]; H4C12 (BioGRID) [PMID 30804502]; H4C13 (BioGRID) [PMID 30804502]; H4C14 (BioGRID) [PMID 30804502].
TFE3 interacts with H4C15 (BioGRID) [PMID 30804502]; H4C16 (BioGRID) [PMID 30804502]; H4C2 (BioGRID) [PMID 30804502]; H4C3 (BioGRID) [PMID 30804502]; H4C4 (BioGRID) [PMID 30804502]; H4C5 (BioGRID) [PMID 30804502]; H4C6 (BioGRID) [PMID 30804502]; H4C8 (BioGRID) [PMID 30804502]; H4C9 (BioGRID) [PMID 30804502]; HDAC5 (BioGRID) [PMID 33519497]; HMGB1 (HPRD) [PMID 11748221]; IPO8 (IntAct/DIP) [PMID 26168401]; IRF8 (IntAct/BioGRID) [PMID 35140242]; KLF12 (IntAct/BioGRID) [PMID 35140242]; KLF16 (IntAct/BioGRID) [PMID 35140242]; KLF3 (IntAct/BioGRID) [PMID 35140242]; KLF5 (IntAct/BioGRID) [PMID 35140242]; KLF8 (IntAct/BioGRID) [PMID 35140242]; LAMTOR3 (IntAct/BioGRID) [PMID 32296183]; LRPPRC (IntAct) [PMID 17353931]; MARS1 (IntAct) [PMID 17353931]; MITF (IntAct/BioGRID/HPRD) [PMID 11818452, 11930005, 15507434, 28514442, 33961781]; NAP1L1 (IntAct) [PMID 17353931]; NASP (IntAct) [PMID 17353931]; NEDD8 (IntAct/BioGRID) [PMID 17353931].
TFE3 interacts with NR3C1 (BioGRID) [PMID 31182584]; NUP155 (IntAct) [PMID 17353931]; PDCD6IP (IntAct) [PMID 17353931]; PFAS (IntAct/BioGRID) [PMID 17353931]; PHB2 (IntAct/BioGRID) [PMID 17353931]; PPP2CB (IntAct) [PMID 17353931]; PSMA1 (IntAct) [PMID 17353931]; PSMA3 (IntAct) [PMID 17353931]; PSMA6 (IntAct) [PMID 17353931]; PSMD1 (IntAct) [PMID 17353931]; RIGI (BioGRID) [PMID 32513696]; RPA3 (IntAct/BioGRID) [PMID 17353931]; RPGRIP1 (IntAct) [PMID 17353931]; RPL38 (IntAct/BioGRID) [PMID 17353931]; RRAGA (BioGRID) [PMID 36608670]; RRAGC (BioGRID) [PMID 36608670]; SET (IntAct) [PMID 17353931]; SMAD3 (BioGRID/HPRD) [PMID 10557285, 12551947]; SMAD4 (BioGRID/HPRD) [PMID 10557285, 12551947]; SMARCE1 (BioGRID) [PMID 11018012]; SMC2 (IntAct) [PMID 17353931]; SMS (IntAct) [PMID 17353931]; SOX2 (IntAct/BioGRID) [PMID 35140242]; SUMO1 (IntAct) [PMID 15507434]; TARDBP (BioGRID) [PMID 29715546].
TFE3 interacts with TFEB (IntAct/BioGRID/HPRD) [PMID 9806910, 26496610, 28514442, 33519497, 33961781]; TFEC (BioGRID/HPRD) [PMID 8336698, 11467950]; TLX3 (IntAct/BioGRID) [PMID 35140242]; TOP3B (BioGRID) [PMID 35748872]; TRIM28 (IntAct/BioGRID) [PMID 17353931]; VARS1 (IntAct/BioGRID) [PMID 17353931]; VCP (IntAct) [PMID 17353931]; VSX1 (IntAct/BioGRID) [PMID 35140242]; XPO1 (BioGRID) [PMID 26673895]; YWHAG (IntAct/BioGRID/HPRD) [PMID 15324660, 28514442, 33961781]; YWHAQ (IntAct/BioGRID) [PMID 28514442, 33961781].